Relations of Homo sapiens LINC01234 in curated interaction databases, through Pathway Commons

LINC01234 interacts with DDX39A (BioGRID) [PMID 32393512].